# high-affinity L-arginine transmembrane transporter activity

Organism: Xenopus tropicalis
Source: Gene Ontology annotations
Aspect: molecular function
Evidence codes: IBA biological aspect of ancestor

Enables the transfer of arginine from one side of a membrane to the other. In high-affinity transport the transporter is able to bind the solute even if it is only present at very low concentrations.

Genes annotated directly (1):
- slc25a29 (solute carrier family 25 (mitochondrial carnitine/acylcarnitine carrier), member 29): enables, IBA

Identifier: GO:0005289
Synonyms: high affinity arginine transmembrane transporter activity; high-affinity arginine transmembrane transporter activity
Parent terms: is a high-affinity basic amino acid transmembrane transporter activity; is a L-arginine transmembrane transporter activity
